GOBP_GLUCOSYLCERAMIDE_METABOLIC_PROCESS
Homo sapiens, MSigDB 2026.2.Hs, GO biological process

glucosylceramide metabolic process

Exact source: GO:0006678

Members (16):
- B3GALT1 (beta-1,3-galactosyltransferase 1)
- B3GALT2 (beta-1,3-galactosyltransferase 2)
- B4GALT3 (beta-1,4-galactosyltransferase 3)
- FA2H (fatty acid 2-hydroxylase)
- GBA1 (glucosylceramidase beta 1)
- GBA2 (glucosylceramidase beta 2)
- GBA3 (glucosylceramidase beta 3 (gene/pseudogene))
- GLTP (glycolipid transfer protein)
- MIR127 (microRNA 127)
- MIR16-1 (microRNA 16-1)
- MIR195 (microRNA 195)
- PRKAA1 (protein kinase AMP-activated catalytic subunit alpha 1)
- PRKCD (protein kinase C delta)
- SCARB2 (scavenger receptor class B member 2)
- SGMS1 (sphingomyelin synthase 1)
- UGCG (UDP-glucose ceramide glucosyltransferase)
